Gene list: GOBP_PROTEIN_LOCALIZATION_TO_POSTSYNAPSE
Species: Mus musculus
Database: MSigDB 2026.2.Mm, GO biological process
Description: protein localization to postsynapse
Exact source: GO:0062237

Members (82):
Lgi1 Adam10 Hras Tnik Neto1 Camk2a Rapgef4 Dlg3 Iqsec2 Adam22 Snap23 Vps35 Zdhhc15 Mylk C1ql3 Dlg2 Stx4a Rap1a Traf6 Erbb2 Tmem108 Grin2a C1ql2 Sacm1l Nrxn3
Gpsm2 Git1 Nsg1 Gripap1 Kif2c Nptxr Erbb4 Cacng3 Vps26b Rab11a Mapk10 Gphn Gpc4 Cacna2d2 Lhfpl4 Grip1 Cplx1 Gabarap Dag1 Cnih3 Clstn1 Vamp4 Nbea Gnai1 Nptx2
Olfm2 Epb41l1 Rab8a Stx3 Lrrc7 Dlg1 Epb41l3 Neto2 Dlg4 Arhgap44 Exoc4 Ogt Prkcz Snap47 Grin1 Scrib Gpc6 Cacng2 Zdhhc2 Grin2c Vwc2 Olfm1 Vamp2 Ghsr Map2k1
Kalrn Magi2 Rapsn Nptx1 Grip2 Cacng7 Gsk3b
